Organism: Drosophila melanogaster
Source: Gene Ontology annotations
Aspect: molecular function
Evidence codes: IBA biological aspect of ancestor

Genes annotated directly (1):
- CG31751 (uncharacterized protein): enables, IBA

Further genes annotated to more specific terms (5):
- P5CS (Delta[1]-pyrroline-5-carboxylate synthase)
- Argk1 (Arginine kinase 1)
- Argk2 (Arginine kinase 2)
- CG30274 (uncharacterized protein)
- CG4546 (uncharacterized protein)

GO term: amino acid kinase activity
Catalysis of the transfer of a phosphate group, usually from ATP, to an amino acid substrate.
Identifier: GO:0019202
Parent terms: is a kinase activity
Child terms with annotated genes: arginine kinase activity (4); glutamate 5-kinase activity (1); hydroxylysine kinase activity (1)
